primitive erythrocyte differentiation
Danio rerio, ZFIN single-gene phenotypes, by affected structure or process

Erythrocyte differentiation which occurs as part of the process of primitive hemopoiesis.

Identifier: GO:0060319
Synonyms: primitive erythropoiesis; primitive RBC differentiation; primitive red blood cell differentiation
Parent terms: is a erythrocyte differentiation; part of primitive hemopoiesis
Aspect: biological process

Genes whose perturbation gives this phenotype (12):
- adnp2a (ADNP homeobox 2a): (disrupted) WT + MO1-adnp2a ZDB-PUB-121019-39
- cdan1 (codanin 1): (decreased process quality) WT + MO1-cdan1 ZDB-PUB-210709-8
- chrac1 (chromatin accessibility complex subunit 1): (decreased occurrence) TU + MO1-chrac1 ZDB-PUB-140101-31
- cicb (capicua transcriptional repressor b): (increased occurrence) TU + MO1-cicb ZDB-PUB-140101-31
- gon4lb (gon-4 like b): (arrested) gon4lb<sq3/sq3> ZDB-PUB-070330-17; (decreased occurrence) gon4lb<sq3/sq3> ZDB-PUB-070330-17
- hif1al (hypoxia inducible factor 1 subunit alpha, like): (decreased occurrence) hif1al<ihb20180620/ihb20180620> ZDB-PUB-201011-9; (decreased occurrence) hif1al<ihb20180621/ihb20180621> ZDB-PUB-201011-9
- klf17 (KLF transcription factor 17): (disrupted) WT + MO1-klf17 ZDB-PUB-190929-3
- klf3 (KLF transcription factor 3): (decreased process quality) WT + MO1-klf3 ZDB-PUB-150528-4
- klf6a (KLF transcription factor 6a): (arrested) WT + MO1-klf6a ZDB-PUB-150528-4
- npas4l (neuronal PAS domain protein 4 like): (arrested) npas4l<unspecified> ZDB-PUB-060313-13; (disrupted) npas4l<sm0/sm0> ZDB-PUB-111205-10; (arrested) npas4l<s5/s5> ZDB-PUB-111205-10
- slc25a37 (solute carrier family 25 member 37): (arrested) slc25a37<b333/b333> ZDB-PUB-060313-13
- smarca1 (SNF2 related chromatin remodeling ATPase 1): (decreased occurrence) TU + MO1-smarca1 ZDB-PUB-140101-31
